Organism: Homo sapiens
Source: ChEA3, ARCHS4 co-expression library
Content: the 300 genes whose expression follows the factor's most closely across public RNA-seq samples

Co-expressed genes (300):
ERVFRD-3, DUTP1, ATP5MFP1, FXR2, CHCHD2P5, TRIM77, OOSP2, CSRNP3, ZNF625, MTND4P11, GDF9, TUBB8P10, WEE2, CLUHP1, CFAP58, BTG4, PSMC1P6, ZNF840P, EBLN1, REC114, ACTL8, NLRP9, ST6GALNAC4P1, OOEP, TUBB8P9,
TUBB7P, TUBB8P7, EIF1B, BOD1P2, ACCSL, DDX31, SAR1AP3, TRIM77BP, ZC3H7B, HNRNPA1P8, C7, GSTA4, MREGP1, ZNF143, EIF4A3P1, NLRP4, KPNA7, NLRP13, KRTAP2-5P, MINK1, BBS7, ELOCP22, ABCC6P1, DPPA3, IFNA11P,
FAM220A, PSPHP1, ZNF155, DPPA5, GLYR1, PAIP1, TRIM51, TAF9, BCL2L10, SEC22A, TUBB8B, MRRFP1, EXOSC3, VIPAS39, OR8G5, TUBBP5, LAMTOR3, SLC11A2, VBP1, CDK7, UPF1, EIPR1, KIF1C, NFE2L1, DPPA3P2,
DYNLT1, BOD1, INPPL1, TUBA1A, CDC42BPB, SETP15, PKD1L3, RAD23B, NLRP11, WSB1, ZFAND2A, U2AF2, FAM120A, ZAR1, BCHE, NACC1, DNM2, TUBB8, UBTF, HNRNPUL1, MPRIP, OR52K1, TRAV26-1, PTTG1, PCP4L1,
AKT1, TPRXL, SCFD1, H1-1, THYN1, NCAPD2P1, CIC, ARMCX5, TRAPPC2B, BLTP2, PAICSP1, ARMC2, CAPNS1, MGAT4B, ACIN1, EXOSC5, COPS8, GEMIN5, SRRM2, ARF3, SSU72L3, TMEM259, INTS1, CLUH, GNB1,
HNRNPUL2-BSCL2, OTX2, IZUMO1R, TUBB8P6, ERGIC1, LRRTM4, ATXN7L3, PFN1P8, TLN1, ZAR1L, NXT1P1, ANXA11, SUPT20HL2, HDAC2, BAG6, VTA1, PRRC2A, GANAB, CARM1, PABPN1L, PSPH, COCH, ZC2HC1A, TAOK2, CENPB,
PCNX3, PRKCSH, TLE5, MYH9, HDGF, MTF2, SNRPEP10, SKI, DVL1, PSMB5, PRKACA, ZP4, SRP9, MOGS, ASF1A, PPP1R9B, TXNL1, CUEDC2, PTPA, CNOT12, ANAPC13, RPS15AP12, RNF138P2, PPP6R1, MRPS31P4,
INF2, PBX2, RPL23AP68, TUBB8P4, HDLBP, HMGB1P46, MLLT11, SNRNP70, NUCB1, GOSR2, NOP9, ATG12, FDPSP8, RPL15, EIF4G1, OSER1, TRAF7, PNRC2, SUPT6H, NELFB, TUBB8P8, ATN1, TGS1, PADI6, NKIRAS1,
OOSP1, STAG3L4, BCL9L, TBC1D7, POLB, SKP1, SBF1, PIP5K1C, RO60, GTF3C1, WIPF3, RNF34, ATP1A1, PLCB3, HNRNPL, NCOR2, TAF7, LAMP1, PLXNB2, CSNK1G2, DNAJC5, MYO1C, UFM1, ACAT2, FIGLA,
DRG1, CXADR, ESRRA, STMN1, PDRG1, ACTN4, LETM2, CHMP4B, SCAF1, SEPTIN9, EPN1, FAM13A, DAB2IP, BTBD2, HSPE1-MOB4, ACADVL, DAZAP1, PSMD14, GET1, PIEZO1, APP, ERF, ADAD1, HPF1, SF1,
SYMPK, SCRIB, ZNF215, STRN4, PLCG1, PRPF19, PPIL1, HNRNPUL2, UTP14A, MAP1B, RNF38, FLII, LENG8, VRK1, CLSTN1, GNAI2, GNB2, SFR1, RAB1A, SH3GLB2, NPLOC4, TNRC18, SRP19, ATP6V1G1, RAB18,
PKN1, ZBTB7B, SDF4, PEX13, RXRA, TFG, PRR12, UNC13C, CEP170B, MAZ, RABGGTA, MTA2, DLGAP5, PSMD10, EEF2, ING3, RARS2, BCL2L2, SELENOK, ZMIZ2, SOX4, ESYT2, ZNF971P, GIPC1, MORF4L1

Transcription factor: ZNF222 (zinc finger protein 222)
